# Hemangioma

Organism: Homo sapiens
Source: DisGeNET, curated associations
Class: Neoplastic Process

Associated genes (4):
- PTEN (phosphatase and tensin homolog): score 0.42; CTD; 1 papers
- IDH1 (isocitrate dehydrogenase (NADP(+)) 1): score 0.36; CTD; 1 papers
- IDH2 (isocitrate dehydrogenase (NADP(+)) 2): score 0.34; CTD; 1 papers
- YAP1 (Yes1 associated transcriptional regulator): score 0.30; CTD; 1 papers

UMLS: C0018916
